stomach (part 4 of 7)
Mus musculus, Alliance of Genome Resources curated wild-type expression

Identifier: EMAPA:17021
Parent terms: part of gut; part of foregut
Child terms with annotated genes: stomach mesenchyme (111); stomach epithelium (249); stomach mesentery (498); stomach vascular element (3); stomach glandular region (60); stomach proventricular region (76); stomach pyloric region (464); stomach fundus (463); stomach lumen (7); body of stomach (6); stomach cardiac region (8); stomach region (599); stomach wall (114); stomach muscularis externa (14); limiting ridge of stomach (1)
Aspect: anatomical structure
Further genes annotated only to more specific terms: 475

Genes expressed here, continued:
- Mecp2: (TS22, RNA in situ) PMID:14681479; (TS28, western) PMID:11809720
- Rab43: (TS28, knock-in reporter) PMID:24194600
- U2af2 (U2 small nuclear ribonucleoprotein auxiliary factor (U2AF) 2): (TS23, RNA in situ) PMID:21267068
- Orai1: (TS28, RT-PCR) PMID:27399837; (TS28, knock-in reporter) PMID:24194600
- Gstm2: (TS22, RNA in situ) PMID:14681479
- Mylip (myosin regulatory light chain interacting protein): (TS22, RNA in situ) PMID:14681479; (TS28, knock-in reporter) PMID:24194600
- Ppp1r35: (TS28, knock-in reporter) PMID:24194600
- Fgfr4: (TS22, RNA in situ) PMID:14681479
- Tcf7l1: (TS22, RNA in situ) PMID:14681479
- Fermt1: (TS23, RNA in situ) PMID:21267068; (TS28, northern) PMID:16876785
- Twist1: (TS28, RT-PCR) PMID:7547472
- Faf1: (TS28, RT-PCR) PMID:28630100; (TS28, western) PMID:28630100
- Chst2: (TS28, northern) PMID:9712885; (TS22, RNA in situ) PMID:14681479
- Krt14: (TS28, knock-in reporter) PMID:24194600
- Aldh3a1: (TS28, knock-in reporter) PMID:24194600; (TS28, RT-PCR) PMID:12128098
- Inf2: (TS28, RT-PCR) PMID:26272686; (TS28, knock-in reporter) PMID:24194600
- Pom121: (TS28, knock-in reporter) PMID:24194600
- Tpgs2 (tubulin polyglutamylase complex subunit 2): (TS28, knock-in reporter) PMID:24194600
- Gcn1: (TS26, RT-PCR) PMID:32324833
- Btg3: (TS22, RNA in situ) PMID:14681479; (TS28, RT-PCR) PMID:12466854
- Pepf: (TS27, western) PMID:11566730; (TS28, northern) PMID:11566730
- Elf5: (TS26, northern) PMID:9840936; (TS28, northern) PMID:9840936; 3 more
- Pcdhg: (TS22, RNA in situ) PMID:14681479
- Bhlhe40 (basic helix-loop-helix family, member e40): (TS28, knock-in reporter) PMID:24194600; (TS28, northern) PMID:17502421
- Vdr: (TS22, RNA in situ) PMID:14681479
- Eps8l3: (TS22, RNA in situ) PMID:14681479; (TS28, northern) PMID:14565974
- Macroh2a1: (TS22, RNA in situ) PMID:14681479
- Idh2: (TS22, RNA in situ) PMID:17626619; (TS22, RNA in situ) PMID:14681479; 1 more
- Nudc: (TS22, RNA in situ) PMID:14681479
- Mad2l2: (TS28, RT-PCR) PMID:24356953
- Vopp1: (TS28, knock-in reporter) PMID:24194600
- Fabp2: (TS25, RT-PCR) PMID:15809042
- St6gal1: (TS22, RNA in situ) PMID:14681479
- Jup: (TS28, knock-in reporter) PMID:24194600; (TS23, RNA in situ) PMID:21267068
- Abi3bp (ABI family member 3 binding protein): (TS23, RNA in situ) PMID:21267068; (TS28, knock-in reporter) PMID:24194600
- Nmb: (TS28, knock-in reporter) PMID:24194600
- Adamts8: (TS23, RNA in situ) PMID:21267068
- Fam20a (FAM20A, golgi associated secretory pathway pseudokinase): (TS28, knock-in reporter) PMID:24194600
- Ass1: (TS22, RNA in situ) PMID:14681479
- Hmox1: (TS17, western) PMID:40468068
- Itsn1: (TS22, RNA in situ) PMID:14681479
- Stard10: (TS28, knock-in reporter) PMID:24194600
- Minpp1 (multiple inositol polyphosphate histidine phosphatase 1): (TS22, RNA in situ) PMID:14681479
- Hmbs: (TS28, knock-in reporter) PMID:24194600
- Krt19: (TS23, RNA in situ) PMID:21267068
- Macir (macrophage immunometabolism regulator): (TS28, knock-in reporter) PMID:24194600
- Pcnt: (TS28, RT-PCR) PMID:12466854
- Naa15: (TS28, northern) PMID:11297529
- Otp: (TS22, RNA in situ) PMID:14681479
- Cnp: (TS28, knock-in reporter) PMID:24194600
- Klf4: (TS28, RNase protection) PMID:9428642
- Uqcr10: (TS22, RNA in situ) PMID:14681479
- Lats2: (TS28, RT-PCR)
- Ccna2: (TS20, RT-PCR) PMID:15809042; (TS22, RNA in situ) PMID:14681479
- Tnfrsf11b (tumor necrosis factor receptor superfamily, member 11b (osteoprotegerin)): (TS28, northern) PMID:9108485
- Slc18a1: (TS28, RT-PCR)
- Tgif1 (TGFB-induced factor homeobox 1): (TS26, RT-PCR) PMID:15749073; (TS27, RT-PCR) PMID:15749073; 1 more
- Smurf2 (SMAD specific E3 ubiquitin protein ligase 2): (TS28, knock-in reporter) PMID:24194600
- Gsdmc3 (gasdermin C3): (TS28, northern) PMID:17350798
- Vasn: (TS25, knock-in reporter) PMID:22426063
- Foxb2: (TS22, RNA in situ) PMID:14681479
- Chmp4c: (TS28, knock-in reporter) PMID:24194600
- Gprc5a: (TS23, RNA in situ) PMID:21267068
- Ndufs1: (TS23, RNA in situ) PMID:21267068; (TS28, knock-in reporter) PMID:24194600; 1 more
- Baiap2l1 (BAI1-associated protein 2-like 1): (TS23, RNA in situ) PMID:21267068
- Ap3s1: (TS28, knock-in reporter) PMID:24194600
- H19: (TS22, RNA in situ) PMID:1811930
- Unc13c: (TS23, RNA in situ) PMID:21267068
- Pln: (TS22, RNA in situ) PMID:14681479
- Dnmt1: (TS22, RNA in situ) PMID:14681479
- Zbtb5: (TS28, knock-in reporter) PMID:24194600
- Scnn1b: (TS28, knock-in reporter) PMID:24194600
- Fbxo30: (TS28, knock-in reporter) PMID:24194600
- Prlr: (TS23, RNA in situ) PMID:21267068; (TS27, RT-PCR) PMID:8766947
- Timm22: (TS28, knock-in reporter) PMID:24194600
- Tbx3: (TS23, RNA in situ) PMID:21267068
- Rassf7: (TS23, RNA in situ) PMID:21267068
- Mtss2: (TS23, RNA in situ) PMID:21267068
- Tas2r138: (TS28, RT-PCR) PMID:24367558
- Hemk2: (TS28, RT-PCR) PMID:12466854
- Pcsk7: (TS28, RT-PCR) PMID:18664504
- Dmrt3: (TS22, RT-PCR) PMID:12609607
- Dyrk1a (dual-specificity tyrosine phosphorylation regulated kinase 1a): (TS23, immunohistochemistry) PMID:9878567; (TS28, RT-PCR) PMID:12466854
- Sema6c: (TS28, RT-PCR)
- Trhr: (TS22, RNA in situ) PMID:14681479
- Pacsin2: (TS28, knock-in reporter) PMID:24194600
- Pmel: (TS22, RNA in situ) PMID:14681479
- Rcsd1: (TS23, RNA in situ) PMID:21267068
- Trpv6: (TS19, RT-PCR) PMID:22266179; (TS21, RT-PCR) PMID:22266179; 2 more
- Cyp2b10: (TS27, RT-PCR) PMID:22154759; (TS28, RT-PCR) PMID:22154759
- Efemp2: (TS28, RT-PCR)
- Retreg1: (TS22, RNA in situ) PMID:19838196; (TS23, RNA in situ) PMID:21267068; 1 more
- Rcan1: (TS28, RT-PCR) PMID:12466854; (TS22, RNA in situ) PMID:14681479
- Nrgnos: (TS28, RT-PCR) PMID:20693275
- Thsd7a: (TS28, knock-in reporter) PMID:24194600; (TS23, RNA in situ) PMID:21267068
- Ifnk: (TS28, knock-in reporter) PMID:24194600
- Mapk4: (TS28, western) PMID:20956558
- Clspn (claspin): (TS28, knock-in reporter) PMID:24194600
- Ina: (TS23, RNA in situ) PMID:21267068
- Elf1: (TS23, RNA in situ) PMID:21267068; (TS22, RNA in situ) PMID:14681479
- Myg1: (TS28, RT-PCR) PMID:19014353
- Nkx2-3: (TS22, RT-PCR) PMID:30089653
- Syt7: (TS22, RNA in situ) PMID:14681479
- Satb1: (TS28, knock-in reporter) PMID:24194600; (TS22, RNA in situ) PMID:14681479
- Dgkd: (TS28, RT-PCR) PMID:17021016
- Trim59 (tripartite motif-containing 59): (TS28, knock-in reporter) PMID:24194600
- Pcdh7: (TS23, RNA in situ) PMID:21267068
- Nisch: (TS28, knock-in reporter) PMID:24194600
- Tcf7l2 (transcription factor 7 like 2, T cell specific, HMG box): (TS27, RT-PCR) PMID:21673050; (TS22, RNA in situ) PMID:14681479; 5 more
- Man1a2: (TS22, RNA in situ) PMID:14681479; (TS28, northern) PMID:17121831
- Sycp3: (TS22, RT-PCR) PMID:16850184
- Lox: (TS19, RNA in situ) PMID:35830795; (TS21, RNA in situ) PMID:35830795; 1 more
- Hhip: (TS28, RT-PCR) PMID:31202927; (TS20, knock-in reporter) PMID:12917290; 3 more
- Lhx4 (LIM homeobox protein 4): (TS22, RNA in situ) PMID:14681479
- Herpud2: (TS28, knock-in reporter) PMID:24194600
- Frk: (TS23, RNA in situ) PMID:21267068
- Avpr1b: (TS28, RT-PCR)
- Atf7ip: (TS24, RNA in situ) PMID:10777215; (TS22, RNA in situ) PMID:10777215; 1 more
- Ric8b: (TS28, knock-in reporter) PMID:24194600
- Abracl: (TS22, RNA in situ) PMID:14681479
- Kcnk1: (TS23, RNA in situ) PMID:21267068
- Abcc2 (ATP-binding cassette, sub-family C member 2): (TS28, knock-in reporter) PMID:24194600
- Ak5: (TS22, RNA in situ) PMID:14681479
- Chtf18: (TS28, knock-in reporter) PMID:24194600
- Snw1: (TS22, RNA in situ) PMID:14681479
- Acss1: (TS22, RNA in situ) PMID:14681479
- Meis1: (TS28, knock-in reporter) PMID:24194600
- Traf4: (TS22, RNA in situ) PMID:14681479
- Ca12: (TS20, immunohistochemistry) PMID:16719910; (TS21, immunohistochemistry) PMID:16719910; 1 more
- Dytn: (TS28, RT-PCR) PMID:17233888
- Ccdc198: (TS23, RNA in situ) PMID:21267068
- Syne1 (spectrin repeat containing, nuclear envelope 1): (TS22, RNA in situ) PMID:14681479
- Cpe: (TS22, RNA in situ) PMID:14681479
- Pcyt1b: (TS28, RT-PCR) PMID:12842190
- Olfml2b: (TS23, RNA in situ) PMID:21267068
- Glb1: (TS22, RNA in situ) PMID:14681479
- Arrb2 (arrestin, beta 2): (TS28, knock-in reporter) PMID:24194600
- Slc38a10: (TS22, RNA in situ) PMID:14681479
- Ube3b: (TS22, RNA in situ) PMID:14681479
- Slc7a1: (TS28, RT-PCR) PMID:9334265
- Tmem132a: (TS23, RNA in situ) PMID:21267068
- Myo5b: (TS28, RT-PCR) PMID:28077597
- Zfp647: (TS23, RNA in situ) PMID:21267068
- Klb: (TS28, northern) PMID:11044614
- Perp: (TS23, RNA in situ) PMID:21267068
- Adra2a: (TS19, RT-PCR) PMID:22266179; (TS19, RNA in situ) PMID:22266179; 3 more
- Tmprss2: (TS28, RT-PCR) PMID:20152175; (TS28, RT-PCR) PMID:12466854
- Mir449a: (TS28, RT-PCR) PMID:24982181
- Pdgfc: (TS23, RNA in situ) PMID:21267068
- Mfng: (TS23, RNA in situ) PMID:21267068; (TS22, RNA in situ) PMID:14681479
- Ppcdc: (TS22, RNA in situ) PMID:14681479
- Tcaf2: (TS23, RNA in situ) PMID:21267068
- Pde11a: (TS28, immunohistochemistry) PMID:33127481
- Mipol1: (TS28, knock-in reporter) PMID:24194600
- Svop: (TS22, RNA in situ) PMID:14681479
- Arhgap39: (TS23, RNA in situ) PMID:21267068
- Zfp119a: (TS28, knock-in reporter) PMID:24194600
- Arglu1: (TS28, RT-PCR) PMID:30698747
- Epn3: (TS28, knock-in reporter) PMID:24194600
- Cnot10: (TS28, western) PMID:21741365
- Idh1: (TS22, RNA in situ) PMID:17626619; (TS22, RNA in situ) PMID:14681479
- Ptgdr: (TS28, knock-in reporter) PMID:24194600
- Prdm15 (PR domain containing 15): (TS28, RT-PCR) PMID:12466854
- Rian: (TS28, northern) PMID:19194500
- Cfl1: (TS28, western) PMID:15649475
- Dolpp1: (TS22, RNA in situ) PMID:14681479
- Rgp1: (TS28, knock-in reporter) PMID:24194600
- Ppp1r9a (protein phosphatase 1, regulatory subunit 9A): (TS28, northern) PMID:12840045
- Rgs3: (TS28, northern) PMID:12036301
- H4c16: (TS28, RT-PCR) PMID:21605641; (TS27, RT-PCR) PMID:21605641
- Rbl2: (TS28, knock-in reporter) PMID:24194600
- Ppm1g: (TS28, northern) PMID:8649829; (TS28, RT-PCR)
- Acvr2b: (TS23, RNA in situ) PMID:21267068; (TS20, RNA in situ) PMID:7821227; 1 more
- Gcg: (TS25, RT-PCR) PMID:12702762
- Nbas: (TS24, immunohistochemistry) PMID:29929043
- Faim2: (TS28, RT-PCR)
- Pcgf2: (TS28, knock-in reporter) PMID:24194600
- Msi2: (TS28, northern) PMID:11588182
- Polr2d: (TS22, RNA in situ) PMID:14681479
- Mmrn2: (TS28, RT-PCR) PMID:14996434
- Mansc1: (TS22, RNA in situ) PMID:14681479
- Gadd45g (growth arrest and DNA-damage-inducible 45 gamma): (TS22, RNA in situ) PMID:14681479
- Pkp1: (TS23, RNA in situ) PMID:21267068
- Mpg: (TS28, northern) PMID:11062720; (TS28, RT-PCR) PMID:11062720
- Flcn: (TS28, RT-PCR) PMID:19850877
- Mlx: (TS28, knock-in reporter) PMID:24194600
- Stam2: (TS24, RNA in situ) PMID:22143071
- Ogdh: (TS22, RNA in situ) PMID:17626619; (TS22, RNA in situ) PMID:14681479
- Plpp3: (TS22, RNA in situ) PMID:14681479
- Lims1 (LIM and senescent cell antigen-like domains 1): (TS23, RNA in situ) PMID:21267068
- Drd2: (TS22, RNA in situ) PMID:14681479
- Fgf9: (TS22, RNA in situ) PMID:14681479; (TS17, RNA in situ) PMID:10474167
- Mitf: (TS28, RT-PCR) PMID:12652657
- Fbxl21: (TS28, knock-in reporter) PMID:24194600
- Vill: (TS23, RNA in situ) PMID:21267068
- Eef1akmt2: (TS28, knock-in reporter) PMID:24194600
- Mrps25: (TS28, knock-in reporter) PMID:24194600
- Pla2g12a: (TS22, RNA in situ) PMID:14681479
- Pcx: (TS28, knock-in reporter) PMID:24194600; (TS22, RNA in situ) PMID:14681479
- Ndufb11: (TS28, northern) PMID:16962385
- Nxn: (TS28, knock-in reporter) PMID:24194600
- Psmc6: (TS28, knock-in reporter) PMID:24194600
- Ezr: (TS23, RNA in situ) PMID:21267068; (TS22, RNA in situ) PMID:14681479
- Hoxc5: (TS23, RNA in situ) PMID:21267068; (TS20, RNA in situ) PMID:1976088; 4 more
- C1ql1: (TS28, RT-PCR) PMID:20525073
- Sds: (TS28, RT-PCR) PMID:15757516
- Slc6a11: (TS28, RT-PCR)
- Hlx: (TS28, RNase protection) PMID:1672660
- Nup50 (nucleoporin 50): (TS28, western) PMID:10891500
- Daam2: (TS28, RT-PCR) PMID:26272686; (TS28, knock-in reporter) PMID:24194600
- Lrrc49: (TS28, knock-in reporter) PMID:24194600
- Lypd1 (Ly6/Plaur domain containing 1): (TS24, RT-PCR) PMID:36963497
- Pno1: (TS27, RNA in situ) PMID:23029399; (TS26, RNA in situ) PMID:23029399; 2 more
- Hcrtr1: (TS28, RT-PCR)
- Snx5 (sorting nexin 5): (TS23, RNA in situ) PMID:21267068
- Atrx: (TS22, RNA in situ) PMID:14681479
- Tmem14c: (TS28, northern) PMID:25157825
- Lama3: (TS22, RNA in situ) PMID:8081888; (TS21, immunohistochemistry) PMID:8081888; 3 more
- Ltf: (TS25, RT-PCR) PMID:26057579; (TS25, RT-PCR) PMID:15809042
- Zhx3: (TS28, knock-in reporter) PMID:24194600
- Kif5b: (TS22, RNA in situ) PMID:14681479
- Tmeff1: (TS22, RNA in situ) PMID:14681479
- Chaf1b: (TS22, RNA in situ) PMID:14681479; (TS28, RT-PCR) PMID:12466854
- Bcl2l12: (TS28, knock-in reporter) PMID:24194600
- Pla2g4a: (TS22, RNA in situ) PMID:14681479
- Ramp1: (TS28, northern) PMID:10854696; (TS28, knock-in reporter) PMID:24194600
- Atp12a: (TS28, knock-in reporter) PMID:24194600
- Erbb2: (TS23, RNA in situ) PMID:21267068
- Cnn1: (TS28, RT-PCR) PMID:22157009; (TS23, RNA in situ) PMID:21267068; 5 more
- Eps8: (TS28, northern) PMID:14565974; (TS24, RNA in situ) PMID:14565974
- Frmd5 (FERM domain containing 5): (TS23, RNA in situ) PMID:21267068
- Trp53inp1: (TS22, RNA in situ) PMID:14681479
- Csk (c-src tyrosine kinase): (TS28, knock-in reporter) PMID:24194600
- Vars2: (TS22, RNA in situ) PMID:14681479
- Aqp1: (TS28, knock-in reporter) PMID:24194600
- Fgf7: (TS22, RNA in situ) PMID:14681479; (TS24, RNA in situ) PMID:8186145; 1 more
- Pcdha: (TS22, RNA in situ) PMID:14681479
- Ermp1: (TS28, knock-in reporter) PMID:24194600
- Bex1: (TS28, RT-PCR) PMID:25143383; (TS21, RT-PCR) PMID:25143383
- Atp1a1: (TS22, RNA in situ) PMID:14681479
- Cdk6: (TS28, knock-in reporter) PMID:24194600
- Plcb2: (TS28, RT-PCR) PMID:24367558
- Lmod1: (TS23, RNA in situ) PMID:21267068; (TS28, RT-PCR) PMID:22157009
- Slc75a1: (TS28, knock-in reporter) PMID:24194600
- Xylt2: (TS22, RNA in situ) PMID:14681479
- H4c12: (TS27, RT-PCR) PMID:21605641; (TS28, RT-PCR) PMID:21605641
- Pcbp3: (TS22, RNA in situ) PMID:14681479; (TS28, RT-PCR) PMID:12466854; 1 more
- Coq2 (coenzyme Q2 4-hydroxybenzoate polyprenyltransferase): (TS28, knock-in reporter) PMID:24194600
- Plekha5: (TS23, RNA in situ) PMID:21267068
- Tubb3 (tubulin, beta 3 class III): (TS20, immunohistochemistry) PMID:23608456; (TS20, immunohistochemistry) PMID:29192291; 4 more
- Plagl1: (TS17, RNA in situ) PMID:16193498; (TS21, RNA in situ) PMID:14745959; 1 more
- Cebpd: (TS28, northern) PMID:12175512; (TS26, northern) PMID:12175512
- Chga: (TS28, immunohistochemistry) PMID:21220053; (TS27, immunohistochemistry) PMID:16326147; 1 more
- Slit2: (TS18, RNA in situ) PMID:10349621; (TS25, RT-PCR) PMID:23161783; 7 more
- Ssbp2: (TS28, knock-in reporter) PMID:24194600
- Tcf12: (TS22, RNA in situ) PMID:14681479
- Bltp2: (TS23, RNA in situ) PMID:21267068
- Prim2: (TS22, RNA in situ) PMID:14681479
- Fzd5: (TS19, RT-PCR) PMID:22266179; (TS28, knock-in reporter) PMID:24194600; 4 more
- Ffar1: (TS28, knock-in reporter) PMID:24194600
- Prelid1: (TS28, northern) PMID:22666421
- Rpp25: (TS22, RNA in situ) PMID:14681479
- Tomm70a: (TS22, RNA in situ) PMID:14681479
- Fstl3: (TS28, RT-PCR) PMID:28077597
- Gstm1: (TS23, RNA in situ) PMID:21267068; (TS22, RNA in situ) PMID:14681479
- C1qtnf2: (TS28, knock-in reporter) PMID:24194600
- App: (TS22, RNA in situ) PMID:14681479; (TS28, RT-PCR) PMID:12466854
- Pcdh19: (TS20, RNA in situ) PMID:16682261
- Lama4: (TS28, knock-in reporter) PMID:24194600
- Pate2: (TS28, knock-in reporter) PMID:24194600
- Ovol1: (TS28, knock-in reporter) PMID:24194600; (TS23, RNA in situ) PMID:21267068
- Mtmr3: (TS28, knock-in reporter) PMID:24194600; (TS22, RNA in situ) PMID:14681479
- Sema3f: (TS23, RNA in situ) PMID:21267068; (TS28, knock-in reporter) PMID:24194600
- Prkcq (protein kinase C, theta): (TS28, knock-in reporter) PMID:24194600
- Dctd (dCMP deaminase): (TS22, RNA in situ) PMID:14681479
- Apoa1: (TS23, RNA in situ) PMID:21267068
- Sdha: (TS22, RNA in situ) PMID:14681479; (TS22, RNA in situ) PMID:17626619; 1 more
- Kcnh6: (TS28, knock-in reporter) PMID:24194600
- Gata4: (TS23, RNA in situ) PMID:21267068; (TS26, RNA in situ) PMID:8660897; 1 more
- Tex2: (TS28, knock-in reporter) PMID:24194600
- Commd7 (COMM domain containing 7): (TS28, northern) PMID:12801642
- Prkch: (TS28, knock-in reporter) PMID:24194600
- Lhx3: (TS22, RNA in situ) PMID:14681479
- Lmo7: (TS17, RNA in situ) PMID:19035355
- Suclg2: (TS23, RNA in situ) PMID:21267068; (TS22, RNA in situ) PMID:17626619; 1 more
- Tha1: (TS28, RT-PCR) PMID:15757516
- Apba2: (TS22, RNA in situ) PMID:14681479
- Idh3g: (TS22, RNA in situ) PMID:17626619; (TS22, RNA in situ) PMID:14681479
- Gdf3: (TS28, northern) PMID:12787504
- Kcnk7: (TS28, RT-PCR) PMID:10206991
- Notch1: (TS28, knock-in reporter) PMID:24194600; (TS22, RNA in situ) PMID:16434237; 1 more
- Cd5l: (TS28, knock-in reporter) PMID:24194600
- Atrn: (TS28, knock-in reporter) PMID:24194600
- Vcp: (TS28, RT-PCR) PMID:30476006; (TS28, western) PMID:30476006
- Dnajc6: (TS23, RNA in situ) PMID:21267068
- Gnb1: (TS28, RT-PCR) PMID:24367558
- Pdhb: (TS22, RNA in situ) PMID:14681479
- Fezf2: (TS28, northern) PMID:15188439
- Ifngr2: (TS28, RT-PCR) PMID:12466854
- Prnd: (TS23, RNA in situ) PMID:21267068
- Tspo: (TS28, RT-PCR) PMID:19729679; (TS28, RT-PCR) PMID:14630713; 1 more
- Anpep: (TS22, RNA in situ) PMID:14681479; (TS23, RNA in situ) PMID:21267068
- S100a10: (TS22, RNA in situ) PMID:14681479; (TS23, RNA in situ) PMID:21267068; 1 more
- Pink1: (TS28, knock-in reporter) PMID:24194600
- Aqp11 (aquaporin 11): (TS28, knock-in reporter) PMID:24194600
- Il6st: (TS28, knock-in reporter) PMID:24194600
- Slc26a7: (TS22, RNA in situ) PMID:14681479
- Hsd17b11: (TS28, knock-in reporter) PMID:24194600
- Gpx7: (TS23, RNA in situ) PMID:21267068; (TS22, RNA in situ) PMID:14681479
- Sorl1: (TS28, knock-in reporter) PMID:24194600; (TS23, RNA in situ) PMID:21267068
- Mims2: (TS28, knock-in reporter) PMID:24194600
- Atp5mg (ATP synthase membrane subunit g): (TS28, knock-in reporter) PMID:24194600; (TS22, RNA in situ) PMID:14681479
- Hspb2: (TS28, knock-in reporter) PMID:24194600
- Cdk9 (cyclin dependent kinase 9): (TS28, knock-in reporter) PMID:24194600
- Ptpn14: (TS28, knock-in reporter) PMID:24194600
- Pkdcc: (TS28, northern) PMID:19097194
- Hoxa5: (TS25, RT-PCR) PMID:16971476; (TS23, RT-PCR) PMID:16971476; 5 more
- Btrc: (TS28, knock-in reporter) PMID:24194600
- Slc39a4: (TS22, RNA in situ) PMID:14681479
- Lgals3bp: (TS23, RNA in situ) PMID:21267068
- Nipal2: (TS23, RNA in situ) PMID:21267068
- Akr1c13: (TS23, RNA in situ) PMID:21267068
- Fhl1 (four and a half LIM domains 1): (TS22, RNA in situ) PMID:14681479
- Aspn: (TS28, northern) PMID:11152695
- Gmps: (TS22, RNA in situ) PMID:14681479
- Gsx1: (TS22, RNA in situ) PMID:14681479
- Itga8: (TS28, knock-in reporter) PMID:24194600
- Krt16: (TS23, RNA in situ) PMID:21267068
- Cgn: (TS28, knock-in reporter) PMID:24194600
- Kif21a: (TS28, knock-in reporter) PMID:24194600
- Prss22: (TS28, RT-PCR) PMID:14583634
- Abcc12: (TS28, RT-PCR) PMID:12801629
- Mllt6: (TS24, knock-in reporter) PMID:21170927; (TS28, RT-PCR) PMID:21170927; 1 more
- Rbm34: (TS28, knock-in reporter) PMID:24194600
- Pitrm1: (TS28, RT-PCR) PMID:19877269
- Hbb-bh2: (TS28, knock-in reporter) PMID:24194600
- Fkbp3 (FK506 binding protein 3): (TS22, RNA in situ) PMID:14681479
- Sprr2b: (TS23, RNA in situ) PMID:21267068
- Dapk1 (death associated protein kinase 1): (TS28, knock-in reporter) PMID:24194600; (TS28, northern) PMID:11485996
- Tiprl: (TS28, knock-in reporter) PMID:24194600
- Cdh20: (TS22, RNA in situ) PMID:14681479
- Dsg2: (TS23, RNA in situ) PMID:21267068
- Sfrp2: (TS22, RNA in situ) PMID:14681479; (TS21, RT-PCR) PMID:15809042; 1 more
- Nr2f2: (TS22, RNA in situ) PMID:14681479; (TS23, RNA in situ) PMID:7626501; 2 more
- Ppm1d: (TS28, RT-PCR) PMID:10756097
- Aqp8: (TS28, RT-PCR) PMID:9388476
- Trp53: (TS28, knock-in reporter) PMID:24194600
- Pgk1: (TS28, northern) PMID:8156917; (TS22, RNA in situ) PMID:17626619; 2 more
- Insl5: (TS28, RT-PCR) PMID:27069866
- Arf4: (TS23, RNA in situ) PMID:21267068
- Esco2: (TS22, RNA in situ) PMID:14681479
- Fgf10: (TS20, RNA in situ) PMID:14697353; (TS22, RNA in situ) PMID:14681479; 1 more
- Tmem97: (TS28, knock-in reporter) PMID:24194600
- Ndufv3: (TS28, RT-PCR) PMID:12466854; (TS22, RNA in situ) PMID:14681479
- Phc1: (TS22, RNA in situ) PMID:14681479
- Spi1: (TS22, RNA in situ) PMID:14681479
- Aplnr: (TS28, knock-in reporter) PMID:24194600
- Sdhc: (TS22, RNA in situ) PMID:17626619; (TS22, RNA in situ) PMID:14681479; 1 more
- Mapt: (TS23, RNA in situ) PMID:21267068
- Nup62: (TS28, knock-in reporter) PMID:24194600
- Pbx3: (TS28, RT-PCR) PMID:11335119; (TS28, knock-in reporter) PMID:24194600
- Igf2r: (TS25, RNA in situ) PMID:1319896
- Commd9: (TS28, knock-in reporter) PMID:24194600
- Cert1: (TS22, RNA in situ) PMID:14681479
- Rexo4: (TS28, knock-in reporter) PMID:24194600
- Cep170b: (TS23, RNA in situ) PMID:21267068
- Itpk1: (TS22, RNA in situ) PMID:14681479
- Fat3 (FAT atypical cadherin 3): (TS28, RT-PCR) PMID:31202927
- Rbms3: (TS28, RT-PCR) PMID:22372950
- Chrna2: (TS28, RT-PCR)
- Dnajc9: (TS28, knock-in reporter) PMID:24194600
- Rps6kl1: (TS23, RNA in situ) PMID:21267068
- Pbk: (TS22, RNA in situ) PMID:14681479
- Cr1l: (TS28, knock-in reporter) PMID:24194600
- Foxm1: (TS22, RNA in situ) PMID:14681479; (TS21, immunohistochemistry) PMID:21270518
- Csgalnact1 (chondroitin sulfate N-acetylgalactosaminyltransferase 1): (TS22, RNA in situ) PMID:14681479
- Tspan1: (TS23, RNA in situ) PMID:21267068
- Abcd3: (TS22, RNA in situ) PMID:14681479
- Fuca1: (TS22, RNA in situ) PMID:14681479
- Pde1a: (TS22, RNA in situ) PMID:14681479
- Gdf15: (TS28, knock-in reporter) PMID:24194600
- Fah: (TS22, RNA in situ) PMID:14681479
- Aldh1a3: (TS28, knock-in reporter) PMID:24194600; (TS22, RNA in situ) PMID:14681479; 2 more
- Gpld1 (glycosylphosphatidylinositol specific phospholipase D1): (TS22, RNA in situ) PMID:14681479; (TS28, knock-in reporter) PMID:24194600
- Nkx2-5: (TS20, immunohistochemistry) PMID:9621431; (TS20, RNA in situ) PMID:9895330; 1 more
- Nrbp2: (TS28, knock-in reporter) PMID:24194600
- Hnf1b: (TS22, RNA in situ) PMID:14681479; (TS23, RNA in situ) PMID:21267068
- Colec12: (TS23, RNA in situ) PMID:21267068
- Comt: (TS28, knock-in reporter) PMID:24194600; (TS22, RNA in situ) PMID:14681479
- Slc24a4: (TS28, knock-in reporter) PMID:24194600
- Adi1: (TS23, RNA in situ) PMID:21267068; (TS22, RNA in situ) PMID:14681479
- Sec11a: (TS22, RNA in situ) PMID:14681479
- Lmo2: (TS22, RNA in situ) PMID:14681479
- Nedd4 (neural precursor cell expressed, developmentally down-regulated 4): (TS28, knock-in reporter) PMID:24194600
- Pde3b: (TS22, RNA in situ) PMID:14681479
- B4galt5: (TS23, RNA in situ) PMID:21267068
- Mthfd1l (methylenetetrahydrofolate dehydrogenase (NADP+ dependent) 1-like): (TS22, RNA in situ) PMID:14681479
- Gpx6: (TS22, RNA in situ) PMID:14681479
- Bex2: (TS28, RT-PCR) PMID:25143383; (TS21, RT-PCR) PMID:25143383; 1 more
- Tent4a: (TS28, knock-in reporter) PMID:24194600
- Tbx5: (TS25, RT-PCR) PMID:16971476; (TS18, RT-PCR) PMID:16971476; 2 more
- Thra: (TS28, knock-in reporter) PMID:24194600; (TS22, RNA in situ) PMID:14681479
- Cd81: (TS23, RNA in situ) PMID:21267068; (TS22, RNA in situ) PMID:14681479
- Acbd3: (TS28, knock-in reporter) PMID:24194600
- Creld2: (TS28, knock-in reporter) PMID:24194600
- Cldn11: (TS23, RT-PCR) PMID:22275141
- Scg3: (TS23, RNA in situ) PMID:21267068
- Dmrtc1a: (TS21, RT-PCR) PMID:16488114
- Cyp2d9: (TS22, RNA in situ) PMID:14681479
- Cracr2a: (TS28, knock-in reporter) PMID:24194600
- Areg: (TS28, knock-in reporter) PMID:24194600
- Trim25: (TS22, RNA in situ) PMID:14681479; (TS23, RNA in situ) PMID:21267068
- Acsl4: (TS23, RNA in situ) PMID:21267068; (TS22, RNA in situ) PMID:14681479
- Irx1: (TS22, RNA in situ) PMID:14681479; (TS28, knock-in reporter) PMID:24194600
- Abcf2: (TS22, RNA in situ) PMID:14681479
- Tgm2: (TS23, RNA in situ) PMID:21267068; (TS28, RT-PCR) PMID:15857675
- Gpbar1: (TS28, knock-in reporter) PMID:24194600
- Mllt11: (TS23, RNA in situ) PMID:21267068
- Gria4 (glutamate receptor, ionotropic, AMPA4 (alpha 4)): (TS23, RNA in situ) PMID:21267068; (TS28, RT-PCR)
- Lhx9: (TS22, RNA in situ) PMID:14681479; (TS22, RNA in situ) PMID:17953485
- Lpcat3: (TS26, western) PMID:25898003; (TS26, RT-PCR) PMID:25898003
- Nrip1: (TS22, RNA in situ) PMID:14681479; (TS28, RT-PCR) PMID:12466854; 2 more
- Nek6: (TS22, RNA in situ) PMID:14681479
- Kdelr3 (KDEL (Lys-Asp-Glu-Leu) endoplasmic reticulum protein retention receptor 3): (TS23, RNA in situ) PMID:21267068
- Foxj2: (TS22, RNA in situ) PMID:11025217; (TS22, RNA in situ) PMID:14681479
- Meioc: (TS21, RT-PCR) PMID:26742488
- Fhod1: (TS23, RNA in situ) PMID:21267068; (TS28, RT-PCR) PMID:26272686
- Dact3: (TS28, northern) PMID:16881060
- Rln1: (TS28, knock-in reporter) PMID:24194600
- Arpc5l: (TS28, knock-in reporter) PMID:24194600
- Pabpc6: (TS23, RNA in situ) PMID:21267068
- Mat2a: (TS28, knock-in reporter) PMID:24194600
- Foxq1: (TS23, RNA in situ) PMID:21267068; (TS28, RT-PCR) PMID:16971476
- Aldob (aldolase B, fructose-bisphosphate): (TS22, RNA in situ) PMID:17626619
- Cbfb: (TS22, RNA in situ) PMID:14681479
- Akr1c6: (TS22, RNA in situ) PMID:14681479; (TS23, RNA in situ) PMID:21267068
- Lonp1: (TS23, RNA in situ) PMID:21267068
- Odf2 (outer dense fiber of sperm tails 2): (TS28, RT-PCR) PMID:17078042
- Atxn3: (TS24, immunohistochemistry) PMID:15233999; (TS28, western) PMID:15233999
- Lrp1: (TS28, knock-in reporter) PMID:24194600; (TS28, RT-PCR) PMID:15963947
- Psat1: (TS22, RNA in situ) PMID:14681479
- Cybrd1: (TS28, knock-in reporter) PMID:24194600
- Lpar3 (lysophosphatidic acid receptor 3): (TS28, RT-PCR) PMID:11313151; (TS28, northern) PMID:11313151
- Dbn1 (drebrin 1): (TS28, knock-in reporter) PMID:24194600
- Gmppb: (TS22, RNA in situ) PMID:14681479
- Otud4: (TS28, knock-in reporter) PMID:24194600
- Farsb: (TS23, RNA in situ) PMID:21267068
- Zwilch: (TS28, knock-in reporter) PMID:24194600
- Fam114a2: (TS22, RNA in situ) PMID:14681479
- Kremen1: (TS22, RNA in situ) PMID:14681479; (TS28, northern) PMID:11267660
- Mlxipl: (TS23, RNA in situ) PMID:21267068; (TS22, RNA in situ) PMID:14681479
- Actc1: (TS22, RNA in situ) PMID:14681479
- Cntn3: (TS22, RNA in situ) PMID:14681479
- Wnt11: (TS20, RNA in situ) PMID:11429295; (TS28, knock-in reporter) PMID:24194600; 1 more
- Ube2o: (TS28, knock-in reporter) PMID:24194600
- Kpna1: (TS23, RNA in situ) PMID:21267068; (TS28, RT-PCR) PMID:12034493
- Sncb: (TS28, knock-in reporter) PMID:24194600
- Cobl: (TS23, RNA in situ) PMID:21267068
- Nme4: (TS28, RT-PCR) PMID:24587121; (TS28, western) PMID:24587121
- Mst1r: (TS28, northern) PMID:8545120
- Dhrs3: (TS22, RNA in situ) PMID:14681479
- Carmn: (TS28, RT-PCR) PMID:34694145; (TS28, knock-in reporter) PMID:34694145
- Gatd3a: (TS28, RT-PCR) PMID:12466854
- Neurog3: (TS22, RNA in situ) PMID:14681479; (TS25, RT-PCR) PMID:12702762
- Ttyh1: (TS22, RNA in situ) PMID:17953485; (TS22, RNA in situ) PMID:14681479
- Esyt2 (extended synaptotagmin-like protein 2): (TS28, RT-PCR) PMID:27399837; (TS28, RT-PCR) PMID:25486202
- Erap1: (TS28, RT-PCR)
- Arsi: (TS22, RNA in situ) PMID:20503373
- Ryr1: (TS28, knock-in reporter) PMID:24194600
- Stx18: (TS28, knock-in reporter) PMID:24194600
- Rufy3: (TS28, knock-in reporter) PMID:24194600
- Tle1 (transducin-like enhancer of split 1): (TS22, RNA in situ) PMID:14681479
- P3h4: (TS22, RNA in situ) PMID:14681479
- Ctnnbip1: (TS28, knock-in reporter) PMID:24194600
- Dpysl4: (TS22, RNA in situ) PMID:14681479
- Plpp1: (TS22, RNA in situ) PMID:14681479
- Trappc2: (TS28, knock-in reporter) PMID:24194600
- Snx18: (TS28, knock-in reporter) PMID:24194600
- Celf6: (TS22, RT-PCR) PMID:27512039
- Boc: (TS25, RNA in situ) PMID:11891987; (TS21, RNA in situ) PMID:11891987; 2 more
- Msmo1 (methylsterol monoxygenase 1): (TS23, RNA in situ) PMID:21267068; (TS22, RNA in situ) PMID:14681479
- Mob2: (TS28, knock-in reporter) PMID:24194600
- Prss27: (TS28, RT-PCR) PMID:14583634
- Ptpn4: (TS28, RT-PCR) PMID:19107198
- Ddx3x: (TS22, RNA in situ) PMID:14681479; (TS28, northern) PMID:8649829
- Csnk2a2: (TS22, RNA in situ) PMID:14681479
- Tcf3: (TS18, RT-PCR) PMID:16971476; (TS23, RT-PCR) PMID:16971476; 2 more
- Sucla2: (TS22, RNA in situ) PMID:14681479; (TS22, RNA in situ) PMID:17626619
- Iars1: (TS22, RNA in situ) PMID:14681479
- Rsph1: (TS22, RNA in situ) PMID:14681479
- Ap1m2: (TS23, RNA in situ) PMID:21267068
- Ppp2cb: (TS28, knock-in reporter) PMID:24194600
- Emc8: (TS28, knock-in reporter) PMID:24194600
- Dram1 (DNA-damage regulated autophagy modulator 1): (TS28, knock-in reporter) PMID:24194600
- Ranbp2: (TS28, knock-in reporter) PMID:24194600
- Rnaset2b: (TS22, RNA in situ) PMID:14681479; (TS28, knock-in reporter) PMID:24194600
- Srebf1: (TS22, RNA in situ) PMID:14681479
- Plcb4: (TS28, knock-in reporter) PMID:24194600; (TS22, RNA in situ) PMID:14681479
- Adamts9: (TS21, RNA in situ) PMID:15939373; (TS22, RNA in situ) PMID:15939373; 1 more
- Drd1: (TS22, RNA in situ) PMID:14681479
- Tnmd: (TS28, RT-PCR) PMID:11162640
- Supt16: (TS23, RNA in situ) PMID:21267068; (TS22, RNA in situ) PMID:14681479
- Tmem106b: (TS28, knock-in reporter) PMID:24194600
- Polr3k: (TS22, RNA in situ) PMID:14681479
- E2f3: (TS22, RNA in situ) PMID:14681479
- Uqcrc1 (ubiquinol-cytochrome c reductase core protein 1): (TS22, RNA in situ) PMID:14681479
- Gstm7: (TS23, RNA in situ) PMID:21267068; (TS22, RNA in situ) PMID:14681479
- Wbp1l: (TS28, knock-in reporter) PMID:24194600
- Parm1: (TS23, RNA in situ) PMID:21267068
- Tmem254: (TS23, RNA in situ) PMID:21267068
- Ankk1: (TS28, RT-PCR) PMID:19853839
- Hamp: (TS28, RT-PCR) PMID:18664504; (TS28, RNA in situ) PMID:18664504
- Zbtb43: (TS28, knock-in reporter) PMID:24194600
- Mmgt2 (membrane magnesium transporter 2): (TS28, knock-in reporter) PMID:24194600
- Dkk3: (TS22, RNA in situ) PMID:14681479
- Dlg5: (TS28, knock-in reporter) PMID:24194600
- Lasp1: (TS28, northern) PMID:9511759
- Ptprk: (TS23, RNA in situ) PMID:21267068
- Wee1: (TS23, RNA in situ) PMID:21267068
- F13a1: (TS28, knock-in reporter) PMID:24194600
- Gab1: (TS28, western) PMID:30154213
